transitive RNA interference
Dictyostelium discoideum, Gene Ontology annotations

An RNA interference where the silencing signal spreads along the target mRNA in a 5' or 3' direction, outside of the initial target sequence.

Identifier: GO:0036453
Synonyms: transitive RNAi
Parent terms: is a regulatory ncRNA-mediated post-transcriptional gene silencing
Child terms with annotated genes: 5' transitive RNA interference (1); 3' transitive RNA interference (1)
Aspect: biological process
Evidence codes: IMP mutant phenotype

Genes annotated directly (3):
- rrpC (RNA-directed RNA polymerase): acts upstream of or within, IMP PMID:23724097
- drnB (dicer-like protein): acts upstream of or within, IMP PMID:23724097
- agnA (argonaut-like protein): involved in, IMP PMID:25352599
